GO term: cytochrome complex
Species: Rattus norvegicus
Database: Gene Ontology annotations
Description: A protein complex in which at least one of the proteins is a cytochrome, i.e. a heme-containing protein involved in catalysis of redox reactions.
Identifier: GO:0070069
Parent terms: is a catalytic complex
Child terms with annotated genes: respiratory chain complex III (14); respiratory chain complex IV (26)
Aspect: cellular component
Evidence codes: IDA direct assay; IEA electronic annotation; ISO sequence orthology

Genes annotated directly (3):
- Cox15 (cytochrome c oxidase assembly factor COX15): is active in, IEA; ISO
- Cox10 (cytochrome c oxidase assembly factor heme A:farnesyltransferase COX10): part of, IEA; ISO
- Ugt1a1 (UDP glucuronosyltransferase family 1 member A1): part of, IDA PMID:17965520

Further genes annotated to more specific terms (40):
- Cox4i1 (cytochrome c oxidase subunit 4i1)
- Cox4i2 (cytochrome c oxidase subunit 4i2)
- Cox5a (cytochrome c oxidase subunit 5A)
- Cox5b (cytochrome c oxidase subunit 5B)
- Cox6a1 (cytochrome c oxidase subunit 6A1)
- Cox6a2 (cytochrome c oxidase subunit 6A2)
- Cox6b1 (cytochrome c oxidase subunit 6B1)
- Cox6b2 (cytochrome c oxidase subunit 6B2)
- Cox6c (cytochrome c oxidase subunit 6C)
- Cox7a1 (cytochrome c oxidase subunit 7A1)
- Cox7a2 (cytochrome c oxidase subunit 7A2)
- Cox7a2l (cytochrome c oxidase subunit 7A2 like)
- Cox7b (cytochrome c oxidase subunit 7B)
- Cox7b2 (cytochrome c oxidase subunit 7B2)
- Cox7c (cytochrome c oxidase subunit 7C)
- Cox7cl1 (cytochrome c oxidase subunit 7C like 1)
- Cox8a (cytochrome c oxidase subunit 8A)
- Cox8b (cytochrome c oxidase, subunit VIIIb)
- Cox8c (cytochrome c oxidase subunit 8C)
- Coxfa4 (cytochrome c oxidase associated subunit FA4)
- Cyc1 (cytochrome c-1)
- ENSRNOG00000066702
- ENSRNOG00000069425
- ENSRNOG00000070267
- LOC100361008 (Cytochrome c oxidase subunit 5A, mitochondrial-like)
- LOC120097699 (cytochrome b-c1 complex subunit 10-like)
- mt-Co1 (cytochrome c oxidase I, mitochondrial)
- mt-Co2 (cytochrome c oxidase II, mitochondrial)
- mt-Co3 (cytochrome c oxidase III, mitochondrial)
- mt-Cytb (cytochrome b, mitochondrial)
- Uqcr10 (ubiquinol-cytochrome c reductase, complex III subunit X)
- Uqcr11 (ubiquinol-cytochrome c reductase, complex III subunit XI)
- Uqcr11l1 (ubiquinol-cytochrome c reductase, complex III subunit XI like 1)
- Uqcrb (ubiquinol-cytochrome c reductase binding protein)
- Uqcrbl1 (ubiquinol-cytochrome c reductase binding protein like 1)
- Uqcrc1 (ubiquinol-cytochrome c reductase core protein 1)
- Uqcrc2 (ubiquinol cytochrome c reductase core protein 2)
- Uqcrfs1 (ubiquinol-cytochrome c reductase, Rieske iron-sulfur polypeptide 1)
- Uqcrh (ubiquinol-cytochrome c reductase hinge protein)
- Uqcrq (ubiquinol-cytochrome c reductase, complex III subunit VII)
